ATP:3'-cytidine-cytidine-tRNA adenylyltransferase activity
Dictyostelium discoideum, Gene Ontology annotations

Catalysis of the reaction: a tRNA with a 3' CC end + ATP = a tRNA with a 3' CCA end + diphosphate.

Identifier: GO:0052929
Synonyms: ATP:3'-CC-tRNA adenylyltransferase activity
Parent terms: is a adenylyltransferase activity; is a catalytic activity, acting on a tRNA
Aspect: molecular function
Evidence codes: IBA biological aspect of ancestor

Genes annotated directly (2):
- DDB_G0271378 (hypothetical protein): enables, IBA
- DDB_G0293504 (hypothetical protein): enables, IBA
